# tracheal lateral trunk primordium

Organism: Drosophila melanogaster
Source: FlyBase phenotype annotations (phenotypic class, or the anatomical structure affected)

Region of the tracheal primordium that gives rise to the embryonic/larval lateral trunk.

Genes whose perturbation gives this phenotype (5):
- vari (varicose): vari<48EP> PMID:18847477
- foi (fear-of-intimacy): foi<20.71> PMID:12702650
- trn (tartan): trn<28.4> PMID:16764850
- pyd (polychaetoid): pyd<EY04259> PMID:16782014; pyd<C5> PMID:16782014; pyd<BG02748> PMID:16782014; 2 more
- shot (short stop): shot<3> PMID:11880359

Further genes annotated to more specific terms (12):
- btl (breathless)
- dpy (dumpy)
- elB (elbow B)
- fang
- hh (hedgehog)
- jing (jing)
- Lac (Lachesin)
- noc (no ocelli)
- pio (piopio)
- pnt (pointed)
- sty (sprouty)
- vvl (ventral veins lacking)

Identifier: FBbt:00005578
Synonyms: embryonic lateral trunk; lateral longitudinal trunk primordium
Parent terms: is a developing embryonic structure; is a tracheal branch primordium; part of tracheal pit
Child terms with annotated genes: tracheal lateral trunk anterior branch primordium (11); tracheal lateral trunk posterior branch primordium (6); lateral group tracheal branch precursor (1)
